Pathway: hyperprolinemia type I pathway
Species: Homo sapiens
Database: Rat Genome Database Pathway Ontology annotations
Description: A condition resulting from alterations in the proline amino acid metabolic pathway and involving the enzyme proline oxidase.
Identifier: PW:0001931
Synonyms: hyperprolinemia disease pathway; hyperprolinemia pathway
Parent terms: is a inborn error of amino acid metabolism pathway
Evidence codes: EXP inferred from experiment

Genes annotated directly: EXP from SMPDB (20):
- NOS1 (nitric oxide synthase 1)
- GOT1 (glutamic-oxaloacetic transaminase 1)
- ARG1 (arginase 1)
- OTC (ornithine transcarbamylase)
- PRODH (proline dehydrogenase 1)
- GATM (glycine amidinotransferase)
- EPRS1 (glutamyl-prolyl-tRNA synthetase 1)
- P4HA3 (prolyl 4-hydroxylase subunit alpha 3)
- CKB (creatine kinase B)
- PYCR2 (pyrroline-5-carboxylate reductase 2)
- ASL (argininosuccinate lyase)
- GLUD1 (glutamate dehydrogenase 1)
- SLC25A15 (solute carrier family 25 member 15)
- ALDH4A1 (aldehyde dehydrogenase 4 family member A1)
- CPS1 (carbamoyl-phosphate synthase 1)
- DAO (D-amino acid oxidase)
- RARS2 (arginyl-tRNA synthetase 2, mitochondrial)
- OAT (ornithine aminotransferase)
- ASS1 (argininosuccinate synthase 1)
- GAMT (guanidinoacetate N-methyltransferase)
